Organism: Homo sapiens
Source: ChEA3 tissue library, innate immunity
Content: genes co-expressed with the factor in samples of this tissue

Co-expressed genes (300):
ESX1, RP11-358N4.6, KRT8P11, RP11-313I2.7, KRT18P17, COX11P1, OIT3, UCP1, ANKRD26P1, NPIPB7, LGR5, ZKSCAN8P2, OLFM5P, PLA2G12B, HOXC13, BHLHA15, TRIM64, IL31, IRS4, SOST, TEKT1, MAGEA6, POU1F1, AC017104.4, GHC-602D8.2,
RPL23AP80, DNAJA1P6, EVPLL, HSFY3P, MYH2, AP000648.6, TPRX2, HSPH1, MYH1, PCDH19, CTB-134H23.2, AMPD1, METTL21C, GET4, WASHC2A, MYH4, ERAS, SSXP10, AQP10, GRIN2C, MORF4L1P4, RPSAP44, PCDHA13, CDY18P, OR4D2,
HSPA4, OVOL3, WASHC2C, LIN52, BSPH1, RP11-407N17.2, SLC25A52, CEP162, OR6E1P, RP11-50D9.4, ATF4P3, SNAPC1, GAST, TRIM64EP, AC226150.3, SOCS5P3, FNDC7, TNFRSF10D, PIWIL2, OR2E1P, ALX1, CCDC144NL, GPRC5C, ADAMTS20, IMPG1,
NAALAD2, WNT11, RP11-69M1.4, BEST2, TTC41P, GIPC2, VXN, RPS15AP36, PYY, TUFT1, SRD5A2, WIF1, BAAT, TRIM75, SNIP1, HSPA6, MRPS31P2, PAPOLB, DADB-110M10.7, XXBAC-BPG32J3.19, NPAS4, SEPTIN14P12, AP001331.1, VDAC2P4, ODF4,
MAP3K19, PDZD2, PLK5, OR5AU1, FGF21, AC010731.4, VN1R13P, RP11-131O15.2, SLC25A20P1, ALKAL1, NPY1R, RNASEH1P1, RP11-326L17.1, HMGB1P20, CTD-2666L21.1, HSD11B2, ANKRD31, HNRNPCP1, TMEM95, SNX16, KRT19P3, TPTE2, RRAGC, DNAJA1, TSPYL2,
CYP2U1, CATSPER4, SOX3, PWWP3B, VN1R90P, PTP4A2P1, CFAP20, OPALIN, YTHDF3, TPRX1, SPDYA, ELOVL4, GOLGA6A, FGF18, DSPP, CFAP210, CTD-2278I10.6, TMPRSS9, PSORS1C2, AC018804.6, CAMSAP3, NR2E1, C20orf202, YTHDF1, IQCJ-SCHIP1,
RP11-35N6.6, RP11-104H15.12, ARSH, PCDH11Y, VSX2, CREBRF, LATS2, RP11-241I20.4, UBQLNL, GRTP1, NPIPB6, OR7E122P, CTD-3131K8.1, CTC-499B15.1, PCF11, XKR6, BTN1A1, RP4-791K14.2, CFAP53, HSP90AB2P, RP11-849F2.7, GOLGA6B, KLHL15, FOXJ1, RP11-11A9.1,
PPM1D, HAO2, TINCR, RP11-730A19.7, AFF4, PKD1L3, GJC2, TGM4, AC073052.1, TBCAP3, FGF2, C2orf66, NUTM2F, OOSP1, RSRC2, SUPV3L1, IL25, DNAH10, ZC3H18, RNFT1P3, VHLL, HSD3BP2, ATF4P4, CUL3, ZBTB11,
AC006486.9, PLD6, HOXA7, TRIM55, RP11-857B24.2, ARL5AP3, RP11-2C24.5, CTRB2, LMTK2, HSP90AA4P, ZSCAN12P1, THAP1, MRPS15P1, HSP90AA1, GAGE10, RAB21, STAG1, NPPC, CRX, RRN3, PASD1, SAGE4P, RRP15, RP11-407N17.3, LYPLA1P1,
S100A14, GDF9, SPPL3, CLDN2, MEX3C, CHRM1, ZNF721, ATG14, RP13-33H18.1, RMND5A, ZNF844, CDKL4, AKAP17A, DNAI2, BCLAF1P2, TAF3, IKZF5, JPH1, DLX2, EDA2R, PCDHAC1, SNAI1P1, LRRC37A14P, GAL3ST1, CEP85L,
MKRN3, NXT2, TUBB8, FABP12, AC011530.4, TVP23B, HNRNPM, RAI2, SPACA4, KRT18P21, ENTPD3, CTD-2014N11.3, GUCY2C, MTND5P28, NPIPB9, CIART, LALBA, MAGEB17, RBMX2P5, RP11-564C4.4, HSPA1B, HMGB1P47, TACR3, TAF7L, HSP90AA2P,
FEZF1, OR2AT2P, PUM1, TMPRSS12, DAMA-236L13.19, TINAG, TRA2B, NOAZFP, RP11-640N20.6, OR7E83P, MTCO3P4, CRY1, SLC35G3, GABRR2, RP11-29H23.5, KCTD8, OR52B6, ZBTB2, SIRT4, HIPK4, AC078974.2, POLR2A, LACTBL1, CHORDC1, OVGP1

Transcription factor: TLX2 (T cell leukemia homeobox 2)
